Organism: Homo sapiens
Source: DisGeNET, curated associations
Class: Acquired Abnormality

Associated genes (35):
- NEDD4 (NEDD4 E3 ubiquitin protein ligase): score 0.44; CTD; 1 papers
- COL1A1 (collagen type I alpha 1 chain): score 0.32; CTD; 1 papers
- COL3A1 (collagen type III alpha 1 chain): score 0.31; CTD; 1 papers
- ASPN (asporin): score 0.31; CTD; 1 papers
- ALB (albumin): score 0.30; CTD; 1 papers
- ARHGDIA (Rho GDP dissociation inhibitor alpha): score 0.30; CTD; 1 papers
- FOXL2 (forkhead box L2): score 0.30; CTD; 1 papers
- CAPG (capping actin protein, gelsolin like): score 0.30; CTD; 1 papers
- CLIC1 (CLIC family member 1): score 0.30; CTD; 1 papers
- COL5A1 (collagen type V alpha 1 chain): score 0.30; CTD; 1 papers
- CRABP1 (cellular retinoic acid binding protein 1): score 0.30; CTD; 1 papers
- EIF5A (eukaryotic translation initiation factor 5A): score 0.30; CTD; 1 papers
- FGG (fibrinogen gamma chain): score 0.30; CTD; 1 papers
- FTH1 (ferritin heavy chain 1): score 0.30; CTD; 1 papers
- FTL (ferritin light chain): score 0.30; CTD; 1 papers
- SFN (stratifin): score 0.30; CTD; 1 papers
- HBD (hemoglobin subunit delta): score 0.30; CTD; 1 papers
- LGALS1 (galectin 1): score 0.30; CTD; 1 papers
- MIF (macrophage migration inhibitory factor): score 0.30; CTD; 1 papers
- PRDX1 (peroxiredoxin 1): score 0.30; CTD; 1 papers
- SERPINF1 (serpin family F member 1): score 0.30; CTD; 1 papers
- PFN1 (profilin 1): score 0.30; CTD; 1 papers
- SERPINB5 (serpin family B member 5): score 0.30; CTD; 1 papers
- RAN (RAN, member RAS oncogene family): score 0.30; CTD; 1 papers
- S100A4 (S100 calcium binding protein A4): score 0.30; CTD; 1 papers
- S100A8 (S100 calcium binding protein A8): score 0.30; CTD; 1 papers
- S100A9 (S100 calcium binding protein A9): score 0.30; CTD; 1 papers
- S100A10 (S100 calcium binding protein A10): score 0.30; CTD; 1 papers
- TAGLN (transgelin): score 0.30; CTD; 1 papers
- PRDX2 (peroxiredoxin 2): score 0.30; CTD; 1 papers
- TPM1 (tropomyosin 1): score 0.30; CTD; 1 papers
- MYDGF (myeloid derived growth factor): score 0.30; CTD; 1 papers
- TPSB2 (tryptase beta 2): score 0.30; CTD; 1 papers
- MYL6B (myosin light chain 6B): score 0.30; CTD; 1 papers
- ACTRT2 (actin related protein T2): score 0.30; CTD; 1 papers

Disease: Keloid
UMLS: C0022548
